Organism: Caenorhabditis elegans
Source: Gene Ontology annotations
Aspect: biological process
Evidence codes: IMP mutant phenotype

Genes annotated directly (7):
- bckd-1B (2-oxoisovalerate dehydrogenase subunit beta, mitochondrial): involved in, IMP PMID:26683372
- chs-2 (Chitin synthase chs-2;chitin synthase): involved in, IMP PMID:16098962
- daf-22 (Non-specific lipid-transfer protein-like 2): involved in, IMP PMID:19496754
- dbt-1 (Lipoamide acyltransferase component of branched-chain alpha-keto acid dehydrogenase complex, mitochondrial): involved in, IMP PMID:26683372
- dhs-28 (Ketoreductase domain-containing protein): involved in, IMP PMID:19496754
- let-653 (Protein let-653): involved in, IMP PMID:27482894
- mac-1 (Protein mac-1): involved in, IMP PMID:10101135

Further genes annotated to more specific terms (12):
- aak-2 (5'-AMP-activated protein kinase catalytic subunit alpha-2)
- che-3 (Cytoplasmic dynein 2 heavy chain 1)
- daf-10 (Intraflagellar transport protein 122 homolog)
- daf-12 (Nuclear hormone receptor HR3;Nuclear hormone receptor family member daf-12)
- daf-16 (Forkhead box protein O)
- daf-18 (Phosphatidylinositol 3,4,5-trisphosphate 3-phosphatase and dual-specificity protein phosphatase daf-18)
- daf-3 (Smad protein daf-3)
- daf-5 (Ski protein homolog)
- daf-6 (SSD domain-containing protein)
- osm-3 (Osmotic avoidance abnormal protein 3)
- par-4 (Serine/threonine-protein kinase par-4)
- ttx-3 (LIM/homeobox protein ttx-3)

GO term: positive regulation of nematode larval development
Any process that increases the rate, frequency, or extent of nematode larval development, the process whose specific outcome is the progression of the nematode larva over time, from its formation to the mature structure. Nematode larval development begins with the newly hatched first-stage larva (L1) and ends with the end of the last larval stage (for example the fourth larval stage (L4) in C. elegans). Each stage of nematode larval development is characterized by proliferation of specific cell lineages and an increase in body size without alteration of the basic body plan. Nematode larval stages are separated by molts in which each stage-specific exoskeleton, or cuticle, is shed and replaced anew.
Identifier: GO:0061063
Parent terms: is a positive regulation of post-embryonic development; is a regulation of nematode larval development
Regulates: positively regulates nematode larval development
Child terms with annotated genes: positive regulation of dauer larval development (12)
